regulation of neurotransmitter transport (GO:0051588)
Caenorhabditis elegans, WormEnrichr library Coexpression Predicted GO Biological Process 2018

Set type: genes predicted for the term from their co-expression with genes already linked to it

Genes (200):
aat-5 abts-3 acc-4 acr-19 acr-2 acy-1 acy-2 aex-3 aex-6 amt-3 avr-14 bug-1 cab-1 cal-4 casy-1 cat-1 ccb-1 cdk-14 cdka-1 cdkl-1 ceh-17 ceh-18 ceh-24 cha-1 che-12
cho-1 cka-2 ckk-1 ckr-2 clip-1 cmk-1 cpna-4 cpna-5 cwp-5 daf-37 daf-38 daf-5 dat-1 dgk-1 dlk-1 dop-1 dop-2 dop-3 dop-5 dyc-1 dyn-1 eat-4 egl-2 egl-21 egl-23
egl-3 egl-36 egl-47 egl-8 F10E7.9 F21D12.3 F54C9.7 feh-1 flp-1 flp-16 flp-18 flp-7 flp-9 frm-3 gar-1 gar-2 gar-3 gbb-1 gbb-2 glc-3 glc-4 glr-3 glr-5 gnrr-4 gpa-14
gpa-2 gpa-3 gpa-7 gpcp-1 hif-1 ida-1 irk-1 jnk-1 jph-1 K09E9.4 kcc-2 kcnl-2 kin-1 kin-2 kin-29 klu-1 kvs-1 lad-2 lgc-30 lgc-37 lgc-38 lgc-39 lgc-41 lgc-46 lgc-50
lgc-55 lgc-56 lgc-57 lgc-58 lron-14 M03C11.1 madd-4 marc-5 mec-1 mec-2 mec-9 mgl-2 mgl-3 mod-1 nac-3 nca-2 ncx-4 nlp-1 nlp-14 npr-1 npr-16 npr-18 npr-27 npr-3 pag-3
pde-1 pde-3 pde-4 pdfr-1 plc-1 ptl-1 qui-1 rab-3 rab-37 rbf-1 rga-6 rgs-3 rimb-1 rnp-9 sad-1 saeg-1 sbt-1 scd-2 ser-2 ser-4 ser-7 slo-2 snf-11 sng-1 snn-1
snt-1 snt-3 snt-4 snt-7 sol-1 sta-1 sulp-1 syd-1 tag-180 tax-6 tbc-16 tbc-8 tmc-1 tom-1 tpa-1 trk-1 trp-1 trp-2 twk-17 twk-29 twk-39 twk-43 twk-7 twnk-1 tyra-3
ubc-17 ubc-21 unc-10 unc-103 unc-104 unc-13 unc-14 unc-17 unc-18 unc-2 unc-25 unc-36 unc-41 unc-43 unc-47 unc-49 unc-58 unc-64 unc-7 unc-73 unc-77 unc-79 unc-8 unc-80 unc-9
